Organism: Homo sapiens
Source: ChEA3 tissue library, fibroblast
Content: genes co-expressed with the factor in samples of this tissue

Co-expressed genes (300):
HNRNPCP4 RP11-20O24.1 GAPDHP65 RP11-253E3.1 RPL34P18 RPL12P8 NPM1P34 RPL21P134 RP11-69L16.5 NDUFV2P1 TMSB10P1 RP11-778D9.4 MTND2P5 FTH1P8 RP11-318C24.1 CTD-2192J16.15 RPL10P15 RPS26P31 RP11-353H3.1 MTND2P21 RPL7P6 LRTM1 AC005251.3 FRG1DP RP11-621K7.1
RP11-391L3.5 RP11-313P13.4 COX6B1P4 CTD-2290C23.1 FTLP5 FTLP1 SLC24A2 RPL7P8 RP11-407P2.1 EEF1A1P36 NHP2 RP11-415K20.1 AC006386.1 AC012005.1 MTND4LP5 PCBD1 AC024592.12 RBISP2 RPL3P9 CTD-2270N23.1 RPSAP54 MYBPC3 ADH5P4 RPL3P12 FTH1P23
SNAPC5 RP1-72A23.3 SEZ6 SNRPD2P1 RPL9P31 EXOC3L2 RP11-100N21.1 SMIM26 RP11-613M5.2 SHH SEC22B EEF1A1P26 ANXA2P1 MORF4L1P1 RPL7AP30 RAET1K RP11-20O24.4 RPL23AP74 RPL34P34 YWHAQP7 RPL21P129 CTC-487M23.8 RPL23AP65 RPL32P29 RP11-734J24.1
LSM12 RP1-278E11.3 RP11-477G18.1 POTEC PSMG4 LDHBP2 PSMB6 RP13-52K8.1 SLC6A12 AC066615.1 PTPN7 AB019441.29 FGF7 RPL15 RPS20P14 ZC3H11B RP11-226E21.4 RP1-152L7.9 C1orf56 RP11-134G8.6 RP11-16F15.2 RPL5P3 EEF1A1P2 RPL18AP15 AP002962.1
RP11-113D6.10 RPS3AP26 PIGP NDUFB4 RP11-362F19.2 OR7E38P LYL1 TRAPPC3L SVIP ORMDL1 STRC RP11-114H7.1 MEAF6 CFAP221 RPL9P18 FTLP14 AC079250.1 XXBAC-BPG32J3.20 C15orf61 PATE2 POLR2F COA3 RPL15P20 GPX1P1 TMEM258
RP11-543B16.1 CIAO2A ANKK1 FAM114A1 FAM153A CTC-451P13.1 NDUFB7 CIAO2B NR1I3 TMEM35B WASHC3 NBDY RP11-159H3.1 MRPL54 AC090602.2 RP11-471B18.1 RP11-339A7.1 ASB4 RP11-254A17.1 RPS3AP5 S100A3 RP11-301G21.1 CISD1 RP11-372E1.1 MZB1
CRBN C14orf39 TOB1 CFL1P1 RP11-278L15.6 LILRA6 SLFN14 RPL34P23 NPM1P12 SS18L2 MTATP8P1 RP11-146N23.1 IAH1 TIMM9 DGUOK UQCRQ RP11-85G20.1 PEX11A FAM186A AC005363.9 RPL4P5 DAMA-236L13.20 RPL5P8 SUGT1P3 RPS15AP12
PMS2P10 RPS19 GTF2IP7 NACA3P FTH1P11 ROMO1 MTLN VWA5B1 WDR83OS CHP1 MRPL13 EEF1B2P6 PSMC1P11 HYAL4 RPL12P14 TMEM242 RPL21P7 CPNE8 RPS7P10 SPCS2 MYO15A UBE2D4 RPL34P1 LRRC37A3 ZNF706
FTLP17 CD163 RP3-399J4.2 MRPL42P6 GAPDHP2 CIROZ PSMA1 LECT2 PFDN5 ADAM1B FTLP3 ABCC11 PARK7 RPS3AP25 SF3B6 MRPL22 AC010468.1 RP11-611O2.3 CLCN3P1 CCDC28A SPCS1 TRPV3 GGT6 GGPS1 SKP1
ATP5ME FRG1HP UBE2B GAPDHP64 TMEM220 ZNF486 COPS8P2 CDKL3 PSME1 ZNF786 RBIS RPL3P5 RPL5P1 SNRPD2 SYT5 PTEN NDUFS4 RP11-330L19.2 RP4-612B18.1 SDR16C6P RPS3AP47 GAPDHP74 COX6A1P3 FTLP2 GJD4
ESR2 RP11-336N8.3 RP11-9D8.1 SAR1A BICC1 EEF1A1P25 NDUFAB1 RP11-536C10.3 POTEG RP11-475E11.9 AC098831.4 OCIAD2 N4BP2L1 RPL7P12 SLC30A2 RPS2P7 PBOV1 NUDT5 UXT FKBP1C EIF2S3 CKLF RP11-484L7.2 HPF1 STRA13
PPIAP21 MTND2P19 TBL1XR1 XKR5 GAPDHP20 ATP5F1CP1 RPL21P11 XX-CR54.1 RP11-3K16.1 DEDD INSL6 STYXL1 POTEH C11orf98 TMEM239 CHMP1B2P RP11-400K9.1 CCDC12 C2orf81 MRPL42 CD300LD COX14 UPK3BL1 RPL35P1 TPT1P2

Transcription factor: ESRRB (estrogen related receptor beta)
